Organism: Mus musculus
Source: TFLink, small-scale evidence

Targets (17):
- Aldh1a2 (aldehyde dehydrogenase family 1, subfamily A2): inferred by curator [TRRUST]; PMID 29087512, 12947107
- Aldh1a7 (aldehyde dehydrogenase family 1, subfamily A7): inferred by curator [TRRUST]; PMID 29087512, 12947107
- Btk (Bruton agammaglobulinemia tyrosine kinase): inferred by curator [TRRUST]; PMID 29087512, 16582106
- Cd79b (CD79B antigen): inferred by curator [TRRUST]; PMID 11907094, 29087512
- Cxcr5 (C-X-C motif chemokine receptor 5): inferred by curator [TRRUST]; PMID 9786883, 29087512
- Id2 (inhibitor of DNA binding 2): inferred by curator [TRRUST]; PMID 29087512, 19104664
- Id3 (inhibitor of DNA binding 3): inferred by curator [TRRUST]; PMID 29087512, 19104664
- Igh (immunoglobulin heavy chain complex): inferred by curator [TRRUST]; PMID 29087512, 21549311; inferred by curator [TRRUST]; PMID 29087512, 21549311
- Igh-VJ558 (immunoglobulin heavy chain (J558 family)): inferred by curator [TRRUST]; PMID 29087512, 21549311
- Igk (immunoglobulin kappa chain complex): inferred by curator [TRRUST]; PMID 29087512, 12230975; inferred by curator [TRRUST]; PMID 29087512, 12230975
- Igkv10-96 (immunoglobulin kappa variable 10-96): inferred by curator [TRRUST]; PMID 29087512, 12230975
- Lgals1 (lectin, galactose binding, soluble 1): inferred by curator [TRRUST]; PMID 29087512, 16565088
- Pou2f1 (POU domain, class 2, transcription factor 1): inferred by curator [TRRUST]; PMID 29087512, 19104664
- Pou2f2 (POU domain, class 2, transcription factor 2): inferred by curator [TRRUST]; PMID 29087512, 19104664
- Slc22a1 (solute carrier family 22 (organic cation transporter), member 1): inferred by curator [TRRUST]; PMID 29087512, 11238890
- Spi1 (Spi-1 proto-oncogene): inferred by curator [TRRUST]; PMID 29087512, 8663022
- Spib (Spi-B transcription factor (Spi-1/PU.1 related)): inferred by curator [TRRUST]; PMID 29087512, 16861304

Transcription factor: Pou2af1 (POU domain, class 2, associating factor 1)
